microRNA set: ER-dependent peroxisome organization (GO:0032581)
Species: Homo sapiens
Database: miEAA, GO Annotations indirect mature

microRNAs (11):
- hsa-miR-124-3p
- hsa-miR-1913
- hsa-miR-3189-5p
- hsa-miR-324-3p
- hsa-miR-4286
- hsa-miR-4758-3p
- hsa-miR-5699-5p
- hsa-miR-6752-3p
- hsa-miR-6887-3p
- hsa-miR-7106-3p
- hsa-miR-7113-3p
